GO term: negative regulation of stem cell differentiation
Species: Macaca mulatta
Database: Gene Ontology annotations
Description: Any process that stops, prevents or reduces the frequency, rate or extent of stem cell differentiation.
Identifier: GO:2000737
Parent terms: is a negative regulation of cell differentiation; is a regulation of stem cell differentiation
Regulates: negatively regulates stem cell differentiation
Child terms with annotated genes: negative regulation of cardioblast differentiation (1); negative regulation of hematopoietic stem cell differentiation (3); negative regulation of mesenchymal stem cell differentiation (2)
Aspect: biological process
Evidence codes: IEA electronic annotation

Genes annotated directly: involved in, IEA (9):
- HES1 (hes family bHLH transcription factor 1)
- HES5 (hes family bHLH transcription factor 5)
- HNRNPU (heterogeneous nuclear ribonucleoprotein U)
- JAG1 (jagged canonical Notch ligand 1)
- NELFB (negative elongation factor complex member B)
- NOTCH1 (notch receptor 1)
- TRIM6 (tripartite motif containing 6)
- YTHDF2 (YTH N6-methyladenosine RNA binding protein F2)
- ZFP36L2 (ZFP36 ring finger protein like 2)

Further genes annotated to more specific terms (6):
GSK3B, TCF15, PRICKLE1, HSPA9, NFE2L2, REST
